Organism: Saccharomyces cerevisiae S288C
Source: Alliance of Genome Resources disease annotations
Evidence codes: IEA electronic annotation

Associated genes (1):
- BCK1 (mitogen-activated protein kinase kinase kinase BCK1): implicated via orthology, IEA based on MAP3K14 (Hsa)

Disease: immunodeficiency 112
A T cell, B cell, and NK cell deficiency that is characterized by variable manifestations beginning in early childhood and that has material basis in homozygous mutation in the MAP3K14 gene on chromosome 17q21.
Identifier: DOID:0061079
Synonyms: IMD112
Parent terms: is a autosomal recessive disease; is a T cell, B cell, and NK cell deficiency
